hsa-miR-329
Homo sapiens, Harmonizome dataset TargetScan Predicted Nonconserved microRNA Targets

Link: http://www.targetscan.org/cgi-bin/targetscan/vert_70/targetscan.cgi?mirg=hsa-miR-329
Set type: microRNA
Association: target gene-microRNA associations predicted using nonconserved miRNA seed sequences
Measurement: association by computational motif search

Genes (538):
C5AR2, POC1B, LCORL, BCAP31, TCEA1, SMNDC1, KLHL2, QNG1, BPI, GJA3, AHSA2P, ADGRF5, ERCC6, KCNJ10, OTULINL, CD36, NRBF2, NRDE2, ARHGAP21, MCAM, FAM174A, CTDSPL2, RLN1, CADPS2, RASSF2,
RNF139, ANK3, CDK1, MALT1, RPEL1, RBP3, ZNF304, GLRA3, ZSCAN20, PRKCI, TASL, ZNF581, CARD14, FAH, ACP1, AP5M1, CCDC88C, NETO2, COL9A3, SLC6A2, PRKACB, NHSL1, CBLN2, NOM1, REG4,
CLDND1, ENPP4, NUBPL, TP53AIP1, GDPD1, LANCL3, ASPH, SFXN2, NLRP9, WDR20, ADAD1, CEP85L, C9orf72, RPS10-NUDT3, EIF4B, LINC02694, CHMP7, BMPR1B, VEZF1, NUDT3, AK4, HAVCR2, USP22, PCYOX1, VSX1,
SH3BP5L, SSRP1, PPCS, RALA, VPS4B, AAMP, FCGR2B, NEIL2, WASHC2A, TARP, KCNS1, WASHC2C, NECTIN4, PCDHB10, NKAPD1, PAIP2B, VOPP1, TMEM97, SOX17, TRIM55, TRIM9, ZNF655, VDAC1, WWOX, CHIC1,
SEC14L3, USP19, BCL9, LRIF1, CNKSR3, GLTP, CCNI2, CABLES1, WDR5B, CLU, CD82, DZANK1, CLN6, MAP2, MED28, TRAK1, SAXO2, RTL6, PCDH11Y, TAF2, SPRYD3, LAMB3, EPPK1, ADAM33, SEZ6L,
LRRC1, SLC19A4P, FPGT, PPP1R3F, CHD7, MIER1, FAM90A1, HOOK1, TLCD4-RWDD3, HMGB2, CLSTN1, CIAPIN1, TNFSF11, TMTC2, WDFY1, DNAJC24, CDS2, EXOG, MESD, SHISA7, CSGALNACT1, TUBGCP5, PLS1, ZFY, PLEKHA3,
NDUFA5, RAB12, ZNF667, EIF4G3, RHPN2, GXYLT1, NANOS1, GASK1A, CENPS, RUVBL1, DIS3L2, CDCA4, SRSF4, GOLGA1, ZNF12, PCDH11X, ITGA1, FIGNL2, STX7, ZBTB14, PIGA, ZNF367, AQP3, SYT15, ADAMTS1,
HSD17B6, TANC1, CACNA1D, FOXI1, EVA1A, ADD2, TGFBI, FAM76B, ARL2BP, HEMK2, ZNF81, FAM149B1, TRPC1, MRTFA, CIMIP6, G3BP1, B3GNT6, LYRM1, ARHGAP42, RBMS2, COL13A1, SRSF10, ODR4, TANGO6, NDC1,
METTL9, PTGDR, KCTD7, RFK, SLFN11, GSAP, CAMK1D, CASP10, PDE5A, CARD11, CCDC144NL, POU2AF2, NTHL1, CCNJL, MRPS26, PRDM13, GLIS2, SLC36A1, CLDN16, PRKAR2B, REST, ASCC3, PLP1, SYT4, MACC1,
IARS1, BEX4, MAGOHB, MAP3K14, NPC1, THSD7B, ATP6V1G3, DPM2, LYSMD3, PRR9, PSAPL1, TATDN2, MAPK4, ABL2, COL19A1, COPS7B, ZCCHC10, NUP50, CYB5D2, FAM177A1, XKR9, ADIPOR2, SKIC3, EDRF1, SLC2A2,
AKT3, SPTLC2, TMBIM6, REEP3, MLYCD, NBN, POT1, DHCR24, UVSSA, TMEM229A, TBX21, PCGF3, DTNA, SNTB1, MAP7D2, GPX6, TRAFD1, SLC37A3, FGF4, SNRNP48, CCDC28A, ATAD1, EIF3C, NFE2, CPAP,
ZBTB8A, IQCB1, NKD1, EIF3CL, MKRN1, ANKLE2, USP36, CFAP410, SLC17A4, ZC3H13, POLR3G, RNF38, SIAH2, HMGA2, ARHGEF6, PRDM9, FOXO3, KCNJ6, MAF, SCN4A, NRG1, DENND1A, HCN3, ATP1B3, CMTR2,
ARMH3, CARD8, H2BW2, MLLT10, ABCG1, LYRM4, RREB1, TPBG, SLC13A2, POF1B, UBE3B, ABCD2, SBNO1, KLRG1, ERMAP, LRRTM4, TDRD6, PCGF5, EIF4G1, NLK, SLC44A1, ATF3, ENSA, SLC10A2, ZFR,
TOR1AIP1, SLC26A11, ZNF682, KDM1A, ZNF548, ADRB3, POMT1, TNFAIP8, GPR4, NPAS3, TMEM126B, CHL1, NSMAF, ZNF850, PDCD2, SCGN, ADO, RNF19B, CFAP263, POMGNT2, STEEP1, SHB, ZNF346, CNOT6, JPH1,
PANX2, CDH13, BTRC, GADL1, ACAP2, GALC, GLUD2, MAP4K5, APOBEC2, NIP7, FOXR2, CSRNP2, KBTBD2, OR2H1, MCM6, PPIA, CFTR, BCL10, ADAR, PRR34, OPCML, RPL15, NHLRC2, CCDC169-SOHLH2, STXBP5,
HACE1, FRMD6, ANAPC11, SIM1, SYAP1, NAPEPLD, BTN2A2, SOHLH2, TMEM9B, UTP14C, ZMAT2, COQ8A, FAM241B, MYOZ3, PPP1R9A, PAX7, TRIM48, BORCS5, STEAP2, CCDC71L, ZNF451, RDH14, ATP6V1C1, ADCYAP1, RPL26L1,
CCDC90B, PLXNA4, NT5C1B-RDH14, ZXDC, FAM3C, PARP16, PDGFB, PROCR, GIMAP8, APOA5, ZNF596, CNTNAP2, ZYG11A, USF1, ATXN1, INPP5D, PPIE, NF2, SVOP, CD59, PERP, PRKD1, COBL, FABP1, ERGIC1,
APOOL, ZNF605, POFUT2, KCNK10, AK5, PLA2G4F, AJUBA, HAPLN3, ENPP6, TCAF1, DLST, CR2, TMEM215, CHTOP, CDCP1, PTDSS1, MTF2, ATP5MC1, QSOX1, RHBDL3, PARS2, PLEKHG7, SEMA3E, KLHL28, NAGPA,
ZFYVE26, STUB1, ABLIM1, SLK, KCTD10, MOB2, ATAD3B, PABIR2, PELI2, PIF1, FANCM, RAB23, LLPH, SLC35A3, RMND1, RBM44, COXFA4, LHX4, CYS1, PLCXD1, PLEKHG1, SLC5A6, NSUN2, FSTL3, SCAF11,
ZNF285, KCNH5, OAS3, RNF112, CNPY4, C1orf216, FGD2, CYP11B2, NR2E3, TRIM17, NBEA, PGAM1, PGAM4, AMACR, ENTPD7, RFLNB, TNFRSF21, PDCD7, EFNA5, DCAF5, SH3RF1, GLUD1, IGFBP4, CALCRL, CAMKV,
CNNM1, LMAN2, SPG21, GPT2, BEND7, RADX, WNT2, DDX6, EGFLAM, OTULIN, ALDH1L2, INSYN2B, DZIP3, MAOB, GSTM3, ATG10, DCAKD, MAPKAPK2, F2RL1, KRT74, OGFOD3, RPL13, NRG4, LOC100507462, MCM5,
FARSA, CFAP251, USP37, PIN4, TP53RK, CDIP1, AKAP7, NRP2, DKK3, RNF182, RAD51C, ZNF549, FAM184A
